# Increased Effector Memory T-helper Cell Number (MP:0013772)

Organism: Mus musculus
Source: Enrichr library KOMP2 Mouse Phenotypes 2022
Set type: genes associated with a phenotype
Resource: https://www.mousephenotype.org/

Genes (18):
Arpc1b, Ydjc, Nub1, Pepd, Nipsnap3a, Gda, Sik3, Bach2, Cnpy2, Rnf128, Cog6, Dph6, Cxcr2, Churc1, Prdm14, Psmb11, Spred1, Pdgfc
